PIK3CD (phosphatidylinositol-4,5-bisphosphate 3-kinase catalytic subunit delta)
Homo sapiens, KEA3, PhosphoSitePlus 2021 library

Content: substrates from PhosphoSitePlus

Substrates (1):
PIK3CD
